Organism: Homo sapiens
Source: Enrichr library Virus-Host PPI P-HIPSTer 2020
Set type: human proteins that interact, or are predicted to interact, with a virus or viral protein
Resource: http://phipster.org/

Genes (19):
STAT1, APP, YWHAE, GRB2, CTNNB1, BRCA1, UBC, STAT3, YWHAZ, SRC, YWHAB, YWHAG, YWHAQ, ATM, MDM2, SFN, UBD, YWHAH, BAG3

Gene set: Human adenovirus 5 pVI
